GO term: embryonic body morphogenesis
Species: Mus musculus
Database: Gene Ontology annotations
Description: The process in which the anatomical structures of the embryonic soma are generated and organized.
Identifier: GO:0010172
Parent terms: is a body morphogenesis; is a embryonic morphogenesis
Aspect: biological process
Evidence codes: IGI genetic interaction; IMP mutant phenotype

Genes annotated directly (10):
- Gatad2a (GATA zinc finger domain containing 2A): acts upstream of or within, IMP PMID:17565372
- Ift122 (intraflagellar transport 122): involved in, IMP PMID:19000668
- Nckap1 (NCK-associated protein 1): acts upstream of or within, IMP PMID:16831833
- Cdon (cell adhesion associated, oncogene regulated): acts upstream of or within, IMP PMID:16647303; IGI with Shh PMID:16647304
- Mab21l2 (mab-21-like 2): acts upstream of or within, IMP PMID:15385160
- Grem2 (gremlin 2, DAN family BMP antagonist): involved in, IMP PMID:23850456
- Ofd1 (OFD1, centriole and centriolar satellite protein): involved in, IMP PMID:23806618
- Zfp281 (zinc finger protein 281): involved in, IMP PMID:21915945
- Fuz (fuzzy planar cell polarity protein): involved in, IMP PMID:19767740; IMP PMID:21935430; IMP PMID:23806618
- Tfap2a (transcription factor AP-2, alpha): acts upstream of or within, IMP PMID:15013802
